Organism: Mus musculus
Source: Enrichr library MGI Mammalian Phenotype Level 4 2024
Set type: genes associated with a phenotype
Resource: http://www.informatics.jax.org/

Genes (60):
Zc3h12a, Mir210, Cybb, Il2rb, Grk6, Il6st, Tlr8, Havcr1, Tnip1, Mfge8, Lyn, Esr1, Ptpn22, Trex1, Ncf2, Blnk, Bcl2l11, Rassf5, Pkn1, Cd1d1, Pik3c2a, Fen1, E2f2, Nfe2l2, Fasl,
Was, Tbc1d10c, Apoe, Ifih1, Rubcn, Dtx1, Lat, Gadd45a, Tnfrsf13b, C9orf72, Lig4, Tyrobp, Ro60, Fgl1, MIR146A, Ighm, Rnf128, HLA-DQB1, Cdkn1a, Mims2, Cd72, Lat2, Ikzf3, Fcgr2b, Fas,
Ptprc, Cd22, Cr2, Tlr7, C4a, Mta2, Dnase1, Timd4, Tank, Nlrp3

Gene set: Increased Anti-Double Stranded DNA Antibody Level MP:0004762
